Organism: Homo sapiens
Source: Harmonizome dataset HMDB Metabolites of Enzymes
Set type: metabolite
Association: protein-metabolite associations by manual literature curation
Measurement: association by literature curation

Genes (34):
APOA1, APOA4, APOA5, APOB, APOC3, APOE, CD36, CEL, CES1, CETP, CPT1A, CPT1B, CPT2, DGAT1, DGAT2, LIPA, LIPC, LIPE, LIPF, LIPG, LPL, MGLL, MOGAT1, MOGAT2, MOGAT3,
MTTP, P4HB, PLB1, PNLIP, PNLIPRP1, PNLIPRP2, PNPLA3, PNPLA4, SLC27A1

Gene list: TG(20:3(5Z,8Z,11Z)/22:5(7Z,10Z,13Z,16Z,19Z)/22:2(13Z,16Z))
Link: http://www.hmdb.ca/metabolites/HMDB51363
